polysaccharide transport
Pseudomonas aeruginosa PAO1, Gene Ontology annotations

The directed movement of polysaccharides into, out of or within a cell, or between cells, by means of some agent such as a transporter or pore. A polysaccharide is a polymer of many (typically more than 10) monosaccharide residues linked glycosidically.

Identifier: GO:0015774
Parent terms: is a carbohydrate transport; part of polysaccharide localization
Child terms with annotated genes: dextrin transport (1)
Aspect: biological process
Evidence codes: IEA electronic annotation; IMP mutant phenotype; ISS sequence or structural similarity

Genes annotated directly (4):
- pelC (pellicle/biofilm biosynthesis outer membrane protein PelC): involved in, IMP PMID:17524545
- pelG (pellicle/biofilm biosynthesis Wzx-like polysaccharide transporter PelG): involved in, ISS PMID:21991261
- pslD (biofilm formation protein PslD): involved in, IEA
- wzx (O-antigen translocase): involved in, ISS PMID:8606190

Further genes annotated to more specific terms (1):
- PA2341 (maltose ABC transporter ATP-binding protein)
